# predominantly

Organism: Homo sapiens
Source: Harmonizome dataset GeneRIF Biological Term Annotations
Set type: biological term
Association: gene-biological term associations from literature-supported statements describing functions of genes
Measurement: association by literature curation

Genes (537):
UBQLN2, ATR, BMPR1A, TLR3, PHOX2B, DNM1, AQP1, ESR2, RND3, AGTR1, ACVR1, TTR, TFAP2A, SLC2A4, ERG, NTNG1, LYNX1, ACHE, STAT3, MMP14, CD44, CXCL12, JPT1, VEGFA, SLC4A1,
MED1, ERBB2, CTSL, CD247, IL17A, PLD1, ESR1, KCNQ3, TBC1D9, HEBP2, GSK3B, DDC, NME9, JAK3, FAT1, LRPAP1, BNIP3, GDF15, CYP1A2, RTN4RL2, EIF2AK3, FGF23, PIM2, SMO, DRD4,
LRRK2, SLC29A4, QRFP, SLC6A8, SLC1A2, SLC6A4, WWOX, FABP1, USP7, LRP2, STIM1, PPP3CB, NPPB, SBDS, HBB, EGF, TP53, HHLA2, PRKCB, EFNB2, RPLP1, KCNJ3, SMAD1, CX3CL1, ACTA2,
EPHB4, CYSLTR1, EGFR, PF4, RAB25, CYP17A1, TP63, YBX1, MIR29B1, GOLGA4, AHSP, CTCF, RDX, MIP, HSPB1, IKBKB, BRCA1, FLI1, RPLP2, PRKCE, GJB1, POLL, PTGS2, TERT, TSLP,
GSTP1, HLA-B, CFP, CNGA2, ARID1A, NR3C1, APP, HSP90AB2P, TGFB1I1, MIF, TRA, PIM1, PLAU, HSPD1, JUP, FKBP14, CD3G, XBP1, HJV, NOX1, CYBA, F2RL1, PRKN, XG, IL10,
MFGE8, HSD11B1, EWSR1, CRP, IL18R1, CXCL8, AGXT, ARL13B, FLT1, SLC40A1, VDR, CCR5, NPHS2, IFNB1, PTPRC, GLI1, FGF7, IPMK, C5AR2, ADIPOR2, KMT2A, DNM2, SMPX, CDKN2A, FGFR3,
CRYBA1, SDC1, AHSG, PTGS1, SLC5A5, UNG, LEP, CYP2B6, PRMT1, PRL, TCF7L2, SP1, INHA, SLC2A1, IL23A, CCL18, LSG1, BCL2L10, PHACTR3, CXCR2, VCL, CDKN1A, CNR1, SHH, TLR4,
SMAD4, KCNA3, MAGEA4, SPTSSB, ADORA2A, WFDC1, ZBTB7A, MDM2, SCN5A, HOXB13, MCM2, ARHGAP35, PANK2, SLC2A12, NOTCH1, CYP2E1, TSC2, MAPT, FKBP1A, MRC1, AKR1C2, GRK2, CNTNAP2, HGF, IL1B,
CFH, HIF1A, AKT1, MST1R, NFKB1, AP1B1, EDNRA, CASP6, CDK5R1, GDF10, HLA-A, AGR3, KRT8, TMPRSS6, PFN1, NR1I2, MTNR1B, FGFR2, CD36, PABPN1, ACE, KLK4, ACE2, ZFP36, JAK2,
GGA3, ERRFI1, CHEK1, UPP2, DKK1, CHD7, NRAS, MECP2, NEWENTRY, CYP3A4, GSTM1, TSC1, IRF3, TGFB3, RNLS, GSTT1, NDUFAF2, MKI67, CAPN1, P2RX1, ASIC3, CDH1, CEBPB, DRD5, KLF6,
GDF2, CCL2, SLC12A6, MET, STS, MIR21, PINK1, PTPN7, OSM, TGFB1, CDK5, PYGL, MMP8, CYSLTR2, FIBCD1, GPER1, TP73, ADORA2B, EDN1, PRNP, CYP3A5, BID, WT1, SLC16A12, CCNE1,
MMP9, S100A4, COLEC12, SLC2A3, PTPRD, CYP2C9, IL2RA, APOBEC3G, PIK3CG, CTNND1, TNFRSF10A, KDR, BCL2, F8, FCGR1A, SMN2, DPP6, AQP4, FUT3, ITGAM, ABCB4, VIM, SKIL, LCN2, EDNRB,
NOS3, TCL1A, IL12B, ASIC1, SDHB, GZMB, HHEX, MOV10, AKR1C1, HOXD13, KCNQ2, TOX3, STAT1, NTF3, RELA, PDGFRA, FASLG, FANCD2, CNMD, CADM1, LIF, PDGFB, MOBP, MAPK8, CCR4,
PKP1, CTCFL, CYP27B1, NRIP1, AGMAT, DIO2, HRAS, HSPA8, PTPRB, JMY, CCL3, LGSN, CTNNB1, TNF, FCER2, GLI2, PTCH1, CNR2, CYBB, PCSK9, PRUNE2, PTH1R, SSTR2, MUC5AC, MPZ,
CFTR, NFYB, OSCP1, PELP1, MMP13, RXFP1, CYP2C19, APOB, RAB33A, HSPA5, RPS6, F2R, PPP1R13L, STAT5B, MMP26, NAT2, INHBA, APOBEC3B, BABAM2, KCNQ1, TRB, ADRB1, SPAST, HTRA1, CTSW,
GNE, EGLN1, CD40LG, C5AR1, CD4, GSTCD, SREBF1, APOC1, MEST, ORM1, PTN, FST, STAT5A, FMR1, S1PR1, NKX2-1, APOE, FLNC, TGFBR1, ALK, MTOR, BCL6, VIPR2, SLC2A5, FGF2,
PSEN1, VCP, DOK6, COL1A1, KRAS, CHEK2, CUBN, TGFBR2, FOXP3, BDNF, ACRV1, KCTD5, F3, CA9, COMT, HOXD9, TOR1A, GRIN2B, ACKR2, AOC3, EFEMP2, MRTFA, PIWIL4, SOX9, CTNNA1,
PTH, BCL2L1, ATN1, CHST1, IGFBP2, CALR, RET, CYP1A1, STING1, AR, CENPA, TLR9, ACAT1, XIST, SLC9A1, ADGB, DUSP1, HIF1AN, SOD1, TFR2, MEPE, GDAP1, ZG16B, GNAQ, ABCB5,
LGALS8, IFNG, VAPB, TP53BP2, MAPK14, SELE, BCOR, MYH7, REG3G, EPAS1, TLR2, PHF1, NEU3, PLEKHO1, COL2A1, BDKRB2, PLCB2, TNFRSF17, IL10RA, MILR1, NOS2, NPY4R, BMP7, CXCR6, FLG,
POU5F1, RHOA, ROPN1, GOLPH3, AICDA, CXCL9, PRKCD, RASSF1, CD274, TNFSF11, APOH, HSPA4, INTS12, GNB3, DRAXIN, BMP2, HORMAD2, DUOX1, RTN4RL1, ADIPOR1, SIRT2, VAPA, ABCA1, CCL4, FOXF1,
RB1, OGG1, TRIB3, HPS3, APCDD1, ASPM, SHCBP1L, CXCR1, CYTIP, ATM, CASP5, ULBP2, AKT2, CALHM1, MAP2, BRAF, CSPG4, MATN3, PDZD2, ADIPOQ, PRSS3, CD163, KDM2B, SRGN, WNK1,
IDH2, ADRB2, ANGPT2, RAI14, CYP2D6, MUSK, NCF1, PLG, CCL21, SNCA, SLC6A3, KCTD12
